# hindlimb digit 3 phalanx cartilage condensation

Organism: Mus musculus
Source: Alliance of Genome Resources curated wild-type expression
Aspect: anatomical structure

Genes expressed here (2):
- Gli1 (GLI-Kruppel family member GLI1): (TS22, RNA in situ) PMID:9152005
- Mir140 (microRNA 140): (TS22, RNA in situ) PMID:16828749

Identifier: EMAPA:18117
Parent terms: is a hindlimb phalanx cartilage condensation; part of hindlimb digit 3 mesenchyme
